# Hyperadrenalism

Organism: Homo sapiens
Source: Enrichr library Rare Diseases AutoRIF ARCHS4 Predictions
Set type: genes associated with a disease
Resource: https://amp.pharm.mssm.edu/geneshot/

Genes (200):
FNIP2, MAN2B1, PFKFB3, WBP2, RALGDS, RAP1GAP, TGOLN2, C4B, MYO9B, C1QA, ACP2, SLC66A2, AOX1, GATM, KCNQ1, MBL2, EPB41L3, GRN, CPB2, CYP11A1, RBM47, TMEM37, SBNO2, DPYS, C7,
DNM2, USF2, SLC38A10, CYP27A1, NR5A1, PCK1, MMP19, MGAT4B, MAPKAPK2, ITIH4, CYS1, SRC, PPP1R12C, SDS, DPP7, TMEM63B, ARHGEF11, TNIP1, PLG, MGAT1, STAR, SULT2A1, ACSM2B, ALAD, KNG1,
CFB, FURIN, HPN, NR1H4, SIRPA, COBLL1, INF2, C8A, ABR, FBRS, MST1, BHMT, MINK1, TMEM259, TMEM127, APOC1, APOE, SELENOP, AGPAT3, SLC15A3, ARL8A, OGFR, TAOK2, MAT1A, POR,
PTH1R, HPR, CAMTA2, EPHX1, ACSM5, MST1L, SPHK1, RGN, DOT1L, AMPD3, TBC1D9B, FLVCR2, ANGPTL3, ABHD12, UGT2B7, STAB1, ALDH4A1, CLCNKA, PPP6R2, UMOD, C4A, PLEKHM2, HPX, GLUD1, C1QC,
BHMT2, HGD, CYP21A2, ARHGEF10L, CERS2, PPARD, NAGLU, NAT8, ZC3H12A, ATP1A1, CTSZ, CREG1, CEBPB, GRAMD4, ORM2, ZSWIM8, ABCD1, EGF, CD81, CYP4A11, ITIH1, GRINA, SDF4, CTSA, TOLLIP,
CTSD, LAMP1, FDX1, ARHGAP31, HAO1, PLD3, OSGIN1, C8B, AGXT2, CLCN7, GAK, GNS, FGB, FCGRT, PSAP, PC, CD68, AQP2, ACADVL, AGAP3, ZC3H7B, SLC22A1, UPF1, NUCB1, NINJ1,
CLPTM1, ALAS1, SCARB1, ATRN, RAB20, C2, BCL3, FTCD, SEC16B, TOM1, CDH16, TP53INP2, SLC12A1, PDXK, REXO1, SLCO2B1, TMT1A, ANAPC2, GLYAT, TMBIM1, GAA, H6PD, MAOB, ALDH2, RXRA,
GJB1, TNS3, SLC2A2, SPSB1, CYP2C9, CHMP4B, SLC34A1, TPCN1, KCNJ1, CDC42BPB, PNPLA6, CTSB, FOSL2, GRAMD1B, RAB5C, CYP4F2, SLC23A2, AFM, WDR81, F9, TICAM1, ALDH3A2, MTARC2, CYP17A1, C6
